Organism: Drosophila melanogaster
Source: Gene Ontology annotations
Aspect: biological process
Evidence codes: IDA direct assay

Genes annotated directly (1):
- stx (stuxnet): involved in, IDA PMID:41548216

GO term: intronic box C/D snoRNA processing
Any process involved in the conversion of a primary box C/D type small nucleolar RNA (snoRNA) transcript that resides within, and is processed from, the intron of a pre-mRNA into a mature box C/D snoRNA.
Identifier: GO:0034965
Parent terms: is a intronic snoRNA processing; is a box C/D sno(s)RNA processing
